microRNA set: HAS3
Species: Homo sapiens
Database: miEAA, miRTarBase mature

microRNAs (29):
hsa-miR-514a-3p, hsa-miR-372-3p, hsa-miR-5582-3p, hsa-miR-548aq-3p, hsa-miR-3163, hsa-miR-548j-3p, hsa-miR-519b-3p, hsa-miR-548aj-3p, hsa-miR-520a-3p, hsa-miR-373-3p, hsa-miR-519a-3p, hsa-miR-215-5p, hsa-miR-520d-3p, hsa-miR-192-5p, hsa-miR-520b-3p, hsa-miR-514b-3p, hsa-miR-143-5p, hsa-miR-519c-3p, hsa-miR-548x-3p, hsa-miR-302c-3p, hsa-miR-302a-3p, hsa-miR-302d-3p, hsa-miR-548am-3p, hsa-miR-548ah-3p, hsa-miR-302b-3p,
hsa-miR-520c-3p, hsa-miR-548ae-3p, hsa-miR-302e, hsa-miR-520e-3p
